# PMC9249923-41467 2022 31385 MOESM7 ESM.xlsx-S4e 2547 apobS DOWN-uniprot Id Human

Organism: Homo sapiens
Source: Enrichr library Rummagene signatures
Set type: gene sets mined from supplementary tables of open-access papers
Resource: https://rummagene.com/

Labelled down (1154):
AHI1, SLC28A3, TRHR, TMSB10, DLEC1, ASL, MPC2, ANKRD28, MORN3, FBXW10, CHRNB3, IFT27, SLC9A1, SLC35A3, SPPL2B, CTSL, DNASE2B, MRC2, AK8, RPL37AP8, PHYH, GABRG3, PRKAR2A, ADGB, PACRG,
TEKT4, STIL, CCDC13, CZIB, GOPC, TXNDC9, CFAP52, ELK1, TYR, EHMT2, ATP1A3, KCNC2, ZBED4, KIF19, IQSEC1, LRRK2, GLRA2, PGM1, TMPRSS15, OTC, MFSD6, CLSTN1, NIFK, MYCBP, CNFN,
FAM47E-STBD1, CACNA1S, CFAP77, ABCC4, RIBC2, SPON1, CETN3, DYRK2, PDLIM3, DAD1, TLL1, IFT140, MYL9, ATP2B3, DNAH6, STK24, FGFR2, DRC9, PCCA, CTSA, CCDC81, DCLK2, PGAM2, ACTA2, SLC5A8,
SNED1, CA7, CAV1, CD82, EPS8L1, POGK, PEPD, TFPI, TTPA, PPAT, TNKS, HTR1A, SLC6A2, P4HB, SUMF2, AK1, MEP1B, COL4A6, CUBN, SLC39A10, NRG3, PANK1, PTRH2, GNG7, ENDOU,
HORMAD1, SLC17A6, CFAP54, CHRNA5, MFHAS1, ZNFX1, PGK1, GPR139, CASKIN1, LARP7, CHL1, SMPD2, KYNU, TMED2, CISD2, ENTPD5, SULT1C3, BOK, TRPM2, WWTR1, RGN, NDUFA12, RAPGEF4, PLS3, DSCAML1,
CNP, TAAR2, DAZAP2, ANKAR, ACE, FARP2, GANC, MCF2L, MGLL, ABCC10, SLC17A8, ALPL, TUBA1A, ASIC5, GTF2B, GRIA3, ELF4, GCAT, STK33, CETN2, STK39, ST18, KLC2, RHBG, CNGA3,
NR4A1, KIFBP, CSRP1, MYO15A, CRYL1, QDPR, RAP1B, GHSR, GALNT10, SPTLC1, TTLL8, FIGN, MAP3K15, OGFR, NDC80, NEK7, TPH1, NEK10, CTSV, FZD4, LRRC23, RAP1BL, SLC1A1, NKX2-6, P2RX4,
ELOVL4, PIEZO1, MYRIP, SULT1C4, PLOD3, ELAVL1, LDB3, BEST2, ANKRD44, MDH1B, CAP2, SLC46A2, RGS22, SPAG9, DRC7, IFT80, TRIM71, IFT57, DNALI1, CERK, SEC14L2, DPP10, FBXL7, ARF3, ADAMTSL3,
CLCA4, KATNB1, PBX4, PRKG1, TMEM67, MMAA, ECE1, NTMT1, SCGN, CFAP73, MPP7, NKX6-1, KCNK18, PELI2, RASA4B, NEK9, LRP11, BIRC3, ACAN, BLTP3A, LTA4H, PAX5, CACNA2D1, TMEM237, PLXNB2,
AK9, PCBP2, CASP3, RAB6D, IFT54, NAMPT, ECT2, TFPI2, MAPK3, NIT2, TLL2, DOHH, PSAT1, WDR5B, GPD1, MMP13, UPRT, GNB5, DIAPH1, CEP78, CAMK2D, ARAP2, UBE3C, DYNC1LI1, NDUFA7,
CHRNA7, OGT, NOG, MRPL20, VIL1, SEL1L, TMED9, RNF41, KCNN2, ENO3, DNASE2, OPN4, NKX2-4, LMNB2, CALM1, SRI, SPCS1, RGS3, ZMYND12, CAV3, RAB8A, RFX4, PPIC, TNXA, ANKRD50,
TEX9, SLC13A1, DNAI2, HPRT1, MYF5, FBXL13, MRC1, GALNT1, ODC1, CBR4, HERC4, MEF2D, PAK2, ENKD1, AIG1, CFAP221, TUBA1C, TTN, COLEC10, ARL6, CRISP2, ZAN, RNF32, TAGLN3, LRRIQ4,
MEIG1, KLKB1, GALNT6, SETMAR, CSNK1A1, TNNI2, RBM7, RGS17, PITPNB, KCTD12, PCCB, TPCN2, CSTPP1, NPR1, SYT14, LRRCC1, CTH, IFT122, GAB1, PTH1R, TRPA1, AOC1, ADPGK, SQOR, UNC119B,
NUCB1, SLC2A13, ITPK1, CHRNB4, EHD1, VIM, LRRIQ3, RAB4A, TSNAXIP1, ELAPOR1, MDH2, CPN1, PTPRG, KCND2, ANKS3, FAM47E, ZNF593, TUB, FAAH, SPATA6, STRADB, SLC22A2, ACTN2, LMNA, MT-CYB,
PARP3, KIF17, PLAU, SYNGR2, TBX20, ARL4C, OCRL, DNAI3, IGFALS, TRPM3, STOM, PCK2, TPM3, VLDLR, PIGW, SARM1, SPATA18, SPAG16, PTEN, LIMD2, GLTP, ABCB6, CFAP100, TRAF3, GUCY1B1,
FZD10, CAMK4, MT-CO1, DYNLT1, CCDC170, NCALD, DNAJC27, ANKRD45, UBA1, GAS2L1, ACSS3, MMP28, DRC12, DNAJC19, KMO, GAA, DNAL4, SLC8B1, BBS5, GNAS, TNXB, SPATA4, BTBD6, AK2, WDR35,
CFAP44, RIN3, CD53, CFAP74, FLNC, CNTNAP2, DPY30, KIF27, HAGH, FLNA, FAM81B, DHPS, ETHE1, TUBB4B, TEKT2, TBCCD1, DNM1, LMLN, NLRP12, NMUR2, NDUFB9, CAPSL, DENND5B, AAMDC, BCAT1,
ATP2A2, MFN1, B9D2, UGP2, USP21, RBM24, LIMS1, HDAC6, FRRS1, TNS1, SAXO1, SPAG17, PDXK, ADGRB2, GRIN1, FHL3, PCMT1, SPARCL1, PDLIM7, IFT38, PFKM, ARF1, NPEPPS, LRRC34, GRIK1,
DOK1, SRC, PGAP2, GIPC1, UBA52, SLC4A11, NEDD8, GPATCH4, PACSIN1, DNAI4, CMPK1, PRKAR1B, BBOF1, DNAJC5, CHRM1, PRELID3B, ASNS, ODAD3, B3GALT5, STK17B, BBS7, IQCB1, ATP2B1, MYH7, PTPN13,
SCNN1B, RNF31, PRPS2, CFAP91, DRC3, CCNG2, WDR97, SLC60A2, SLC8A3, CCDC180, SGTB, SPICE1, USP33, HOATZ, ACTG2, PLA2G5, LLGL2, DNAH8, RPGRIP1L, MYL12B, HIGD1A, PIERCE1, TMPRSS2, PRKACA, PPP1R3B,
PRKCB, EEF1A1, RAB3C, AKR1A1, ZDHHC2, PRDX2, IMPG1, GALK1, TCAF2, RECQL, FLNB, IDH3B, MPV17L2, USP41P, COQ3, DRC1, RAB27B, FOXF1, PPP3R1, SNAI2, HYKK, RNF34, NDUFB2, KLC1, ATP10B,
RAB28, GPSM2, SLC46A1, SLC22A3, PAPSS2, CHRNA10, STARD10, CROCC, DYNLT2B, RIMS2, MINPP1, USP42, MUC6, SCN2A, GLRX, UBC, RAB10, CYP2R1, CFAP20, PYGL, TBP, NDUFA5, HSP90B1, TBC1D24, ACTN1,
TRPM7, LHX2, OLA1, KCNK16, SDC2, TSPAN18, AGL, KIF13B, CNN2, CLEC18B, TEKT3, MAOB, CFAP157, B9D1, NME8, MCEE, MTSS1, TCTN1, COL18A1, SAXO6, PPM1K, PCYT1B, ALPP, SVOP, CFAP126,
B3GNT5, TSTD1, TAT, POC1A, TTPAL, THRB, DDO, NAA50, PIM1, PCDH11Y, RBFOX3, PKD1L3, OSGEPL1, DYDC1, TTLL10, FANCM, BTBD17, SAMD15, GLIPR2, KY, ICAM5, NOD2, KBTBD2, KCND1, FOXJ1,
PXDN, GGACT, MSRA, CLCA1, PLOD1, GBE1, ANK1, DCXR, CAPN9, ALDOA, MYH1, CIBAR1, PHRF1, VDAC2, PPP1R37, PLXNB1, CCR9, ELF3, CTNNAL1, TRAF5, NCAM1, APOB, DNAAF6, SLC1A2, SLC4A10,
DMAC2L, SLC5A1, COL6A5, KIF9, SF3B6, CEP72, RNASET2, MPC1, SLC6A4, MFSD8, ATP2A1, COL7A1, FAIM, RFK, MUC19, RSPH1, COL1A2, CFAP53, TTBK2, CACNB2, CHRFAM7A, LMO1, LRRD1, ASTL, ATOH8,
CCDC40, RPL37A, ZMYM1, HK2, ERBB3, CLTA, WDR19, SLC16A12, DLD, GRIK4, VASH2, WTIP, ABT1, RAPGEF1, ACY1, STRA6, USP46, HPGDS, SLC22A5, ITIH1, TRIM65, STOX1, PGM2, DSCAM, TIMM8B,
RAB6C, SIM1, FKRP, CPTP, DAW1, HMGCS2, PDIA2, PRDM1, PCDH11X, PIH1D1, AVIL, CPS1, DHCR24, GLUL, ABCA1, SYT1, DYNC2H1, LOXHD1, COL11A1, PPP1R16B, EML6, TUBA8, DNAAF2, SLC6A9, RSPH6A,
TXN2, PANX2, DPP3, NPC2, COLGALT2, GRIK2, ASPM, TIA1, CEP89, MORN2, ATP1B1, THNSL2, HSPG2, GUK1, CYP2U1, TDG, DCHS1, MMP7, RBPMS, PDZRN3, CACNG2, SYTL5, CCDC24, PRKCQ, CSMD3,
CEP120, ALAS2, TUBB3, ENTPD8, SIX6, PTH2R, ARMC3, FBXW7, DPYD, PCDH1, TNNI3, KCNMA1, DNAJB13, CFAP70, SLC25A48, C2CD2, MCU, AQP4, SLC40A1, PTPRS, JAG1, DYNLT4, TIPE1, CCDC148, LRRC27,
RAB6A, ATPAF2, MLF1, HEXB, CBY1, CALML3, CLEC18C, FERD3L, NFKBIA, ORMDL3, RAB2B, GID8, PTPRJ, SLC6A5, SMAD2, SAMHD1, DIRAS2, USP2, NGEF, ANXA4, IFT52, KANK4, SLC25A24, ODAD2, NFIC,
MAP3K19, MDH1, ANKRD53, PI15, PDE4D, CRIM1, TSPO, CEP43, CTSC, SLC25A11, ERCC1, GABRB2, SCN9A, AK5, ADCY9, LIMA1, INSR, EFCAB6, CFAP61, TSPAN3, SLC25A10, GRN, COL15A1, CLIP2, RCN1,
LZTFL1, PLEKHG1, RABL2A, VPS26B, SSNA1, RAD50, FLACC1, GLIPR1, NPEPL1, HDAC11, RSPH3, RP2, LRGUK, PDE2A, FTCD, PDE1C, ANKRA2, AFMID, DYNLRB2, PNPO, TMEM268, COL6A6, DCDC2B, GSK3A, KCNMB2,
MAP3K3, RTRAF, USP18, KLHL24, STX1B, ROPN1L, RERG, TSGA10, GAPDH, ABCD3, RBCK1, CALB2, CPA2, GNAL, TOB2, CDH6, DNAH10, BSPH1, CHN2, GYS1, ARMC6, ZNF142, ARRDC2, ATP6AP1, CAMK1,
NPDC1, ANKRD6, KCNU1, KCNA1, DRD4, SLC25A15, CYP2B6, BEST1, DNLZ, XPNPEP1, NDUFS7, GNAQ, TPD52, EFHC2, SPAG8, ANK3, SPTBN1, CELA1, NRAP, DRC4, TRPM4, NLGN4X, FERMT1, NDUFV2, ADAMTSL1,
GTF2IRD2, PARP4, DYNLL2, FBN2, TRAF2, RASA4, EIF4G3, HSPB2, LASP1, NXT1, PYGM, ENO1, SEC14L4, JPH3, DNAH7, HDHD5, RPS19, CLEC18A, CBX4, CHRNA9, NME5, GRIN2B, HSP90B2P, CEP20, SMYD2,
CPB1, CBX3, GNL2, XRRA1, SIDT2, SLC15A1, SRM, DHRS7B, CACNA1C, MSI1, PGM3, DNAH17, RPH3A, SPDEF, CFAP298, PDLIM2, ARL3, ABHD3, STYXL1, GRIA1, EGR1, MOCS3, DNAAF1, CPT1A, SLC22A15,
TPM1, TRAF6, MGST3, ANO7, HPN, CNNM2, KLHL33, POC1B, ADGRL3, INPP1, TRPM5, CASKIN2, NEK11, AMN, MYLIP, ACTG1, SLC35B4, KCNIP4, CFAP45, PPP2R5D, ANKRD2, ASCL4, ASIC4, SLC5A3, RSPH4A,
EEF1A1P5, ERH, GOT1, CPSF4, LRFN1, NLRC3, PRDX6, TEX2, NME7, PSME3, TMEM38A, PIP4K2B, CCDC63, ODF2, TP53BP2, TTC23L, PRXL2C, FLRT1, DUSP14, YARS1, PTPRB, ABCC3, GMPPB, PTK7, PRODH,
CYP1A1, LRFN5, CACNA2D3, DLX6, NEO1, ZIC2, TPI1, ITGA8, P4HA2, GSTZ1, IRX4, SELENOV, SLC7A7, AK7, CFAP263, RSPH9, DZIP1, DLAT, NT5E, ARMC9, ALPI, ANKRD13A, ELAVL2, MUC2, TCHP,
FBXW11, PRSS12, DDC, SPAG6, CATIP, ODAD4, DNAH5, ME1, MYL12A, PLPBP, NDUFAB1, CD151, HCN4, IQCE, ATP1A2, GABRB3, SH3BGRL, PKM, FGFRL1, LHX1, ASPG, CHRNA4, PRKCE, VCAN, BBS4,
PLSCR1, DNPEP, TSPAN5, FBXW10B, NMBR, TBATA, APLP2, PI16, PSAP, KCNB1, CEP350, OTX1, TUBB, CFAP46, LITAF, SLC39A14, CFAP65, CCDC97, SLC18A1, EGR3, PCBP4, DYNC2LI1, ZMYM6, EIF2AK4, CFAP418,
CRISPLD2, GTF2IRD2B, SMTN, ATP2B2, CFAP206, CDA, PLA2G15, CALML5, COL2A1, NETO1, PLA2G2A, SYNPO2L, NWD1, CLN3, TEKT1, CBFB, ABCB1, NID2, TCAF2C, GRHPR, DNM1L, ARRB2, FLOT2, TYMS, NLGN4Y,
DIXDC1, PCK1, DDHD1, CEBPZ, RSPH14, TCAF1, FHL2, KIAA0319L, SLC18A2, CCDC42, ZDHHC17, ALPG, ADI1, CHDH, RCN2, NIPA2, CHRNA2, CCNT2, FOXJ3, DDX41, CD81, PTS, NAGA, DPYSL5, DYNLL1,
EPN1, COL24A1, XYLB, SLC60A1, MIB2, CEP95, SPATA7, SLC43A3, HIBADH, RPL30, CHRNA3, YES1, TUBA1B, DNAH1, DNAH3, LMF2, TUBB4A, WDR5, ANK2, RPL6, HMBS, SLC25A19, PIEZO2, PDK3, ZNF821,
FBXL20, BCHE, ENPP6, DNAI1, QKI, ACTBL2, RABL2B, CCDC146, NPTN, GPD2, MYL6B, GRTP1, PDE10A, EFHC1, CTSS, LRP2BP, SH3GLB1, CHRNB2, GNAO1, RTN4, RANBP2, ECHDC1, FLOT1, TTC21B, SLC26A5,
MAPK15, ARL16, PLAC8, SLC23A1

Study: PMC9249923
